Organism: Mus musculus
Source: Enrichr library MGI Mammalian Phenotype 2017
Set type: genes associated with a phenotype

Genes (42):
Adgre1, Apc, Bcl3, Bhlhe41, Birc3, Ccbe1, CCL13, Ccr2, Ccr7, Ccr4, Csf1, Csf1r, Cxcl14, Flt3l, Gjd4, Gmds, Gpr68, Ifnb1, Ifngr1, Il13, Irf8, Itgam, Itgb3, Kmt2e, Lgals3,
Lyst, Mdk, Mfap2, Mfng, Msi2, Nfatc3, Nr3c1, Pik3cg, Prkdc, Ptn, Rad50, Rarres2, Riox2, Spp1, Shcbp1, Trib1, Zfp14

Set: MP:0003884 decreased macrophage cell number
